Organism: Homo sapiens
Source: Harmonizome dataset GO Biological Process Annotations
Set type: biological process
Association: gene-biological process associations from curated gene annotations
Measurement: association by literature curation

Genes (8):
ERCC1, ERCC2, ERCC3, ERCC4, ERCC5, FAN1, NTHL1, XPA

Set: nucleotide-excision repair, dna incision
A process that results in the endonucleolytic cleavage of the damaged strand of DNA. The incision occurs at the junction of single-stranded DNA and double-stranded DNA that is formed when the DNA duplex is unwound. (Gene Ontology, GO_0033683)
Link: http://amigo.geneontology.org/amigo/term/GO:0033683
